Organism: Mus musculus
Source: Gene Ontology annotations
Aspect: biological process
Evidence codes: IBA biological aspect of ancestor; IMP mutant phenotype; TAS traceable author statement

Genes annotated directly (17):
- Hspa5 (heat shock protein family A (Hsp70) member 5): involved in, TAS PMID:19816510
- Tle6 (transducin-like enhancer of split 6): involved in, IMP PMID:25208553
- Cfl1 (cofilin 1, non-muscle): involved in, IMP PMID:25208553
- Plcb1 (phospholipase C, beta 1): involved in, IMP PMID:11464583
- B4galt5 (UDP-Gal:betaGlcNAc beta 1,4-galactosyltransferase, polypeptide 5): involved in, IMP PMID:20574042
- Foxa2 (forkhead box A2): involved in, IMP PMID:11291865
- Zbed3 (zinc finger, BED type containing 3): involved in, IMP PMID:28992324
- Utp25 (UTP25 small subunit processome component): involved in, IMP PMID:29262616
- Pafah1b1 (platelet-activating factor acetylhydrolase, isoform 1b, subunit 1): involved in, IMP PMID:23533177
- Lhx1 (LIM homeobox protein 1): involved in, IMP PMID:11291865
- Nlrp5 (NLR family, pyrin domain containing 5): involved in, IMP PMID:22357545
- Nr2c2 (nuclear receptor subfamily 2, group C, member 2): involved in, IMP PMID:19131575; IBA
- Amot (angiomotin): acts upstream of or within, IMP (positively regulates embryo development) PMID:12676095
- Rbm19 (RNA binding motif protein 19): involved in, IMP PMID:16027046
- Khdc3 (KH domain containing 3, subcortical maternal complex member): involved in, IMP PMID:29125140
- Nlrp4f (NLR family, pyrin domain containing 4F): involved in, IMP PMID:31575650
- Otx2 (orthodenticle homeobox 2): involved in, IMP PMID:11291865

Further genes annotated to more specific terms (8):
Osr1, Osr2, Rack1, Scx, Tenm4, Wnt1, Wnt3a, Wnt4

GO term: positive regulation of embryonic development
Any process that activates or increases the frequency, rate or extent of embryonic development.
Identifier: GO:0040019
Synonyms: up regulation of embryonic development; up-regulation of embryonic development; upregulation of embryonic development
Parent terms: is a regulation of embryonic development; is a positive regulation of developmental process; is a positive regulation of multicellular organismal process
Regulates: positively regulates embryo development
Child terms with annotated genes: positive regulation of dermatome development (3); positive regulation of gastrulation (8)
